cytoplasmic nucleosome
Homo sapiens, Harmonizome dataset COMPARTMENTS Text-mining Protein Localization Evidence Scores

A complex comprised of DNA wound around a multisubunit core and associated proteins, which forms the primary packing unit of DNA in the cytoplasm into higher order structures. (Gene Ontology, GO_0000787)

Set type: cellular component
Association: protein-cellular component associations from automated text-mining of biomedical literature
Measurement: association by text-mining

Genes (16):
AIFM3, MAP2K5, PIR, MAPK7, ATF1, PARP1, PTPN13, CASP3, TRAF3, CASP7, DNTT, HMGCR, IRS1, PLAU, JUN, CARD17P
